Compound: Puerarin
Species: Homo sapiens
Database: DSigDB
Evidence: PubChem bioassay activity

Targets (1):
- GFER (growth factor, augmenter of liver regeneration)
